Organism: Bos taurus
Source: Gene Ontology annotations
Aspect: biological process
Evidence codes: IBA biological aspect of ancestor; IEA electronic annotation

Genes annotated directly (4):
- IKZF1 (IKAROS family zinc finger 1): involved in, IEA
- IL2RG (interleukin 2 receptor subunit gamma): involved in, IBA
- LY6D: involved in, IEA; IBA
- RELB (RELB proto-oncogene, NF-kB subunit): involved in, IEA

Further genes annotated to more specific terms (98):
- ADAM17 (ADAM metallopeptidase domain 17)
- ADGRG3 (adhesion G protein-coupled receptor G3)
- AIRE (autoimmune regulator)
- ANXA1 (annexin A1)
- ASCL2 (achaete-scute family bHLH transcription factor 2)
- ATF2 (activating transcription factor 2)
- BATF (basic leucine zipper ATF-like transcription factor)
- BCL6 (BCL6 transcription repressor)
- CD28 (CD28 molecule)
- CD3D (CD3 delta subunit of T-cell receptor complex)
- CD3E (CD3 epsilon subunit of T-cell receptor complex)
- CD3G (CD3 gamma subunit of T-cell receptor complex)
- CD4 (CD4 molecule)
- CD79A (CD79a molecule)
- CD8A (CD8 subunit alpha)
- CEBPG (CCAAT enhancer binding protein gamma)
- CHD7 (chromodomain helicase DNA binding protein 7)
- CTSV (cathepsin V)
- DCAF1 (DDB1 and CUL4 associated factor 1)
- DLL1 (delta like canonical Notch ligand 1)
- DOCK10 (dedicator of cytokinesis 10)
- EOMES (eomesodermin)
- FADD (Fas associated via death domain)
- FLT3 (fms related receptor tyrosine kinase 3)
- FNIP1 (folliculin interacting protein 1)
- FOXP3 (forkhead box P3)
- GLI3 (GLI family zinc finger 3)
- GPHR (G protein-coupled receptor 89A)
- GPR183 (G protein-coupled receptor 183)
- GPS2 (G protein pathway suppressor 2)
- ICOS (inducible T cell costimulator)
- IKZF3 (IKAROS family zinc finger 3)
- IL10 (interleukin 10)
- IL12A (interleukin 12A)
- IL12B (interleukin 12B)
- IL21 (interleukin 21)
- IL6 (interleukin 6)
- IRF2BP2 (interferon regulatory factor 2 binding protein 2)
- IRF4 (interferon regulatory factor 4)
- IRF8 (interferon regulatory factor 8)
- KIT (KIT proto-oncogene, receptor tyrosine kinase)
- KMT2A (lysine methyltransferase 2A)
- LCK (LCK proto-oncogene, Src family tyrosine kinase)
- LEP (leptin)
- LEPR (leptin receptor)
- LFNG (LFNG O-fucosylpeptide 3-beta-N-acetylglucosaminyltransferase)
- LOC101905453 (scavenger receptor cysteine-rich domain-containing protein SCART1)
- LOC504295 (butyrophilin-like protein 1-like)
- LY9
- LYL1 (LYL1 basic helix-loop-helix family member)
- MFNG (MFNG O-fucosylpeptide 3-beta-N-acetylglucosaminyltransferase)
- MR1 (major histocompatibility complex, class I-related)
- MS4A1 (membrane spanning 4-domains A1)
- MTOR (mechanistic target of rapamycin kinase)
- MYB (MYB proto-oncogene, transcription factor)
- NFIL3 (nuclear factor, interleukin 3 regulated)
- NFKBIZ (NFKB inhibitor zeta)
- NOTCH2 (notch receptor 2)
- PBX1 (PBX homeobox 1)
- PDP2 (pyruvate dehydrogenase phosphatase catalytic subunit 2)
- PHF14 (PHD finger protein 14)
- PLCG2 (phospholipase C gamma 2)
- POU2AF1 (POU class 2 homeobox associating factor 1)
- PRR7 (proline rich 7, synaptic)
- PTCRA (pre T cell antigen receptor alpha)
- PTK2B (protein tyrosine kinase 2 beta)
- PTPRC (protein tyrosine phosphatase receptor type C)
- RABL3 (RAB, member of RAS oncogene family like 3)
- RAG1 (recombination activating 1)
- RAG2 (recombination activating 2)
- RHOA (ras homolog family member A)
- RHOH (ras homolog family member H)
- RIPK3 (receptor interacting serine/threonine kinase 3)
- RSAD2 (radical S-adenosyl methionine domain containing 2)
- SEMA4A (semaphorin 4A)
- SHH (sonic hedgehog signaling molecule)
- SLC25A5 (solute carrier family 25 member 5)
- SLC39A7 (solute carrier family 39 member 7)
- SMC2 (structural maintenance of chromosomes 2)
- SMC4 (structural maintenance of chromosomes 4)
- SPIB (Spi-B transcription factor)
- ST3GAL1 (ST3 beta-galactoside alpha-2,3-sialyltransferase 1)
- STAT3 (signal transducer and activator of transcription 3)
- STAT5A (signal transducer and activator of transcription 5A)
- STAT5B (signal transducer and activator of transcription 5B)
- TBK1 (TANK binding kinase 1)
- TBX21 (T-box transcription factor 21)
- TGFB1 (transforming growth factor beta 1)
- THEMIS (thymocyte selection associated)
- TMEM98 (transmembrane protein 98)
- TMIGD2 (transmembrane and immunoglobulin domain containing 2)
- TNFSF8 (TNF superfamily member 8)
- TOP2B (DNA topoisomerase II beta)
- TRAF3IP2 (TRAF3 interacting protein 2)
- YY1 (YY1 transcription factor)
- ZAP70 (zeta chain of T cell receptor associated protein kinase 70)
- ZBTB46 (zinc finger and BTB domain containing 46)
- ZFP36L2 (ZFP36 ring finger protein like 2)

GO term: lymphocyte differentiation
The process in which a relatively unspecialized precursor cell acquires specialized features of a lymphocyte. A lymphocyte is a leukocyte commonly found in the blood and lymph that has the characteristics of a large nucleus, a neutral staining cytoplasm, and prominent heterochromatin.
Identifier: GO:0030098
Synonyms: lymphocyte cell differentiation; lymphocytic blood cell differentiation
Parent terms: is a lymphocyte activation; is a mononuclear cell differentiation
Child terms with annotated genes: natural killer cell differentiation (6); B cell differentiation (40); T cell differentiation (64)
